SIX3 (SIX homeobox 3)
Homo sapiens, ChEA3 tissue library, pancreas

Content: genes co-expressed with the factor in samples of this tissue

Co-expressed genes (300):
KLHL34, CELF4, ZNF688, CFAP53, TTC39C, CCNDBP1, OR7E35P, SDHCP4, BCDIN3D, EFR3B, KXD1, HTATSF1P1, ZNF414, ALG14, KRTAP5-4, RP11-382J24.2, RP11-531F16.3, AC004386.4, RP11-628J14.1, RP11-350G24.2, RP13-383K5.4, SLC25A48, DNAJB5P1, MSX1, MYOG,
RP11-307L3.2, ABC7-42418200C9.1, UBTFL9, CTD-2062F14.2, RP11-43P5.1, CTD-2299E8.1, AC091493.1, HMGN1P14, RP5-928E24.4, FGF8, GBP1P1, RP3-455H14.1, PPM1N, RPS3AP46, GCM1, RP11-1217F2.22, CYCSP35, LYPD4, RP11-266E8.2, RP6-159A1.2, PSMC1P3, PPP1R12BP1, UBE2HP1, RP11-113I24.1, RP11-480O10.2,
RP11-329N22.2, RP5-964H19.2, CRB1, CDY7P, OR8B5P, OR7E55P, AC008686.1, MTATP8P2, PRAMEF17, RP11-472B18.1, RP11-159K7.1, MTHFD2P1, GPR85, VN1R8P, OR7E148P, AK6P2, EMX2, SEC63P2, PPIL6, GNAQP1, RPS2P45, RP11-638L3.4, ZNF736P11Y, RP11-104C4.6, RPL22P18,
RPL7AP69, CTD-3233P19.8, RPS5P7, AC025263.3, RP11-534I8.1, RP11-420K14.1, RP11-548N1.1, BRD7P1, CTAGE12P, LARP1BP1, FARSBP1, ZNF72BP, AC090453.1, RP11-703I16.3, RP11-93O17.2, SCUBE1, SLC35G3, RPL23AP19, LMO3, ZNF66, RP11-503N18.5, DASS-23B5.1, MTND4P13, RP11-66N5.2, RPS20P35,
RNASEH2B, RP11-364M6.1, CELF5, UBE2NL, CACNG2, RP11-532L16.1, OR2H2, VEZF1P1, NDUFB4P2, PPP1R2B, TSPY5P, ERHP1, SDAD1P2, OR7E21P, NIFKP4, RPGRIP1, RP11-354K4.1, RP11-451G4.2, CD3G, RP11-342F17.2, CDC42SE1, RP11-883G10.1, GDPGP1, RPL7AP31, MTND1P14,
ROR1, SYCP3, TPT1P12, OTUD4P1, IMPDH1P6, UBTFL11, ZNF92P2, RP6-191P20.3, RPS6P21, RP4-775C13.1, SULT1A1, MTND5P21, KLLN, CMB9-14B22.1, ZNF723, AC010733.5, CD47, RP11-309P22.1, RHD, GRM3, IFNL3P1, MARK2P8, RP11-473P24.2, FAM76A, FAM110D,
RHOXF2B, AC004938.5, RP1-292B18.1, ADRB1, SHLD2P2, KB-1980E6.2, MTND2P40, CIBAR1P1, TEX56P, FUCA1P1, AC073055.2, ZNF284, RP11-494M8.1, NPM1P14, NT5C3AP1, AC073264.10, RPL6P21, YWHAQP7, TPT1P11, PDGFA, RP3-341D10.1, CDKL1, MARVELD2, TBR1, RP11-347H15.2,
HNRNPA1P47, DDX6P2, WIF1, EYA1, CT55, CTD-2538A21.1, TUBB4BP7, MYADML, RP5-994D16.11, RPS3AP5, HMGB3P5, TMEM239, SHCBP1L, AC017078.1, RPL7P36, SERBP1P1, GTF2IRD2P1, AKAP17BP, HNRNPA1P28, NPM1P11, PCNX2, GSTA9P, ZNF285, SLC60A2P1, RP11-179A10.2,
MS4A10, SLC13A1, SPMIP2, OPRK1, CCNL2P1, AICDA, PPIE, ERBB4, RP11-163G10.2, RP1-34L19.1, ENO4, RP4-673D20.6, FGF18, PGBD4, DLX6, CNR2, RP11-349N19.2, DCUN1D3, RP11-608O8.2, RP11-21G15.1, ZNF519P3, ZNF849P, EIF2S2P5, CNDP1, RP4-791C19.1,
ZNF733P, RP11-474L11.5, RP11-613H2.2, SPATA4, ST13P3, MIR9-1HG, RAD51AP1P1, PMS2P5, SDAD1P1, RP11-383G6.4, NAP1L1P2, RP11-792A8.3, SCRG1, EEF1A1P31, SYT14, INTS6, RP11-694O4.1, CSF2RA, RPL23AP48, WNT3, SLC26A4, CRIPT, IL5RA, MS4A2, RP11-112N23.1,
MYO3B, NOVA1, SALL3, RP11-256K7.1, SVIL2P, YWHAZP3, PSG2, NDUFAF4P2, RP11-466F5.9, RP11-123C21.2, ARIH1, HNRNPA1P23, PGK1P2, RP11-359H18.2, BTBD7P1, AC015688.3, RP11-362F19.2, ELAVL3, OFD1P17, LILRA5, MKRN9P, ZNF876P, SERAC1, ZNF680P1, HS3ST3B1,
RPL4P1, RPL7AP64, USP44, TUBBP2, ZNF736P1Y, SRGAP2B, MTND5P29, BNIP3P8, ZNF300P1, HSP90AB3P, AC108039.1, RP11-39C10.1, ABC14-864958H18.2, EEF1GP3, CSRP3, KIAA1210, AC013470.6, TMPRSS11B, RP11-129B9.1, SPATA6, RP11-462L8.2, SDC3, COPS4, NMD3P1, FKBP1C
